Organism: Homo sapiens
Source: miEAA, miRTarBase mature

microRNAs (40):
- hsa-miR-450a-1-3p
- hsa-miR-4471
- hsa-miR-513b-3p
- hsa-miR-513a-5p
- hsa-miR-4711-5p
- hsa-miR-7155-5p
- hsa-miR-6721-5p
- hsa-miR-7157-5p
- hsa-miR-5192
- hsa-miR-6731-5p
- hsa-miR-125a-3p
- hsa-miR-3157-5p
- hsa-miR-877-3p
- hsa-miR-3175
- hsa-miR-6815-3p
- hsa-miR-6749-5p
- hsa-miR-1227-5p
- hsa-miR-3155b
- hsa-miR-1257
- hsa-miR-484
- hsa-miR-4260
- hsa-miR-6798-5p
- hsa-miR-3155a
- hsa-miR-4310
- hsa-miR-6852-5p
- hsa-miR-4538
- hsa-miR-571
- hsa-miR-27b-5p
- hsa-miR-3977
- hsa-miR-4284
- hsa-miR-4453
- hsa-miR-8059
- hsa-miR-4259
- hsa-miR-661
- hsa-miR-486-3p
- hsa-miR-3665
- hsa-miR-92a-3p
- hsa-miR-8085
- hsa-miR-4736
- hsa-miR-1292-5p

microRNA set: COL18A1
